XRCC5 (X-ray repair cross complementing 5) (part 2 of 8)
Homo sapiens, GTRD 20.06

Method: at least one ChIP-seq meta-cluster of the factor in the promoter, -1000 to +100 bp from the transcription start site

Bound genes, continued:
ATF7-NPFF, ATF7IP, ATF7IP2, ATG10, ATG101, ATG12, ATG13, ATG14, ATG16L1, ATG16L2, ATG2A, ATG2B, ATG3, ATG4A, ATG4B, ATG4C, ATG4D, ATG5, ATG7, ATG9A, ATG9B, ATIC, ATL1, ATL2, ATM,
ATMIN, ATN1, ATOH8, ATOSA, ATOSB, ATOX1, ATP10B, ATP10D, ATP11A, ATP11B, ATP11C, ATP13A1, ATP13A2, ATP13A3, ATP13A4, ATP13A5, ATP1A1, ATP1A1-AS1, ATP1B1, ATP1B2, ATP1B3, ATP23, ATP2A1, ATP2A1-AS1, ATP2A2,
ATP2B1, ATP2B1-AS1, ATP2B4, ATP2C1, ATP2C2-AS1, ATP4A, ATP5F1A, ATP5F1B, ATP5F1BP1, ATP5F1C, ATP5F1D, ATP5F1E, ATP5IF1, ATP5MC1, ATP5MC2, ATP5MC3, ATP5ME, ATP5MF, ATP5MF-PTCD1, ATP5MFP1, ATP5MG, ATP5MGP3, ATP5MJ, ATP5MK, ATP5PB,
ATP5PD, ATP5PDP1, ATP5PDP3, ATP5PF, ATP5PFP4, ATP5PO, ATP5POP1, ATP6AP1, ATP6AP1-DT, ATP6AP2, ATP6V0A1, ATP6V0A4, ATP6V0B, ATP6V0C, ATP6V0CP3, ATP6V0D1, ATP6V0D1-DT, ATP6V0D2, ATP6V0E1, ATP6V0E2, ATP6V0E2-AS1, ATP6V1A, ATP6V1B1-AS1, ATP6V1B2, ATP6V1C1,
ATP6V1D, ATP6V1E2, ATP6V1F, ATP6V1FP1, ATP6V1G1, ATP6V1G2, ATP6V1G2-DDX39B, ATP6V1H, ATP7A, ATP7B, ATP8A1, ATP8B1, ATP8B1-AS1, ATP8B2, ATP8B3, ATP8B4, ATP9A, ATP9B, ATPAF1, ATPAF2, ATPSCKMT, ATR, ATRAID, ATRN, ATRX,
ATXN1, ATXN10, ATXN1L, ATXN2, ATXN2L, ATXN3, ATXN7, ATXN7L1, ATXN7L2, ATXN7L3, ATXN7L3-AS1, ATXN7L3B, AUH, AUNIP, AUP1, AURKA, AURKAIP1, AURKB, AUTS2, AVIL, AVL9, AVP, AVPI1, AVPR1B, AVPR1B-DT,
AXDND1, AXIN1, AXIN2, AXL, AZGP1P1, AZGP1P2, AZI2, AZIN1, AZIN2, B2M, B3GALNT2, B3GALT1-AS1, B3GALT2, B3GALT4, B3GALT6, B3GALT9, B3GAT3, B3GLCT, B3GNT2, B3GNT3, B3GNT4, B3GNT5, B3GNT7, B3GNT8, B3GNT9,
B4GALNT1, B4GALNT2, B4GALNT3, B4GALT1, B4GALT1-AS1, B4GALT2, B4GALT3, B4GALT4, B4GALT5, B4GALT6, B4GALT7, B4GAT1, B4GAT1-DT, B9D1, B9D2, BAALC, BABAM1, BABAM2, BACC1, BACE1, BACE2, BACH2, BAD, BAG1, BAG2,
BAG3, BAG4, BAG5, BAG6, BAHCC1, BAHD1, BAIAP2, BAIAP2-DT, BAIAP2L1, BAIAP2L2, BAIAP3, BAK1, BAMBI, BANF1, BANK1, BANP, BAP1, BARD1, BARHL1, BASP1, BATF, BATF2, BATF3, BAX, BAZ1A,
BAZ1A-AS1, BAZ1B, BAZ2A, BAZ2B, BBC3, BBIP1, BBLN, BBOF1, BBOX1, BBS1, BBS10, BBS12, BBS2, BBS4, BBS5, BBS7, BBS7-DT, BBS9, BBX, BCAM, BCAN-AS2, BCAP29, BCAP31, BCAR1, BCAR3,
BCAS1, BCAS2, BCAS3, BCAS4, BCAT1, BCAT2, BCCIP, BCDIN3D, BCDIN3D-AS1, BCKDHA, BCKDHB, BCKDK, BCL10, BCL11A, BCL11B, BCL2, BCL2L1, BCL2L11, BCL2L12, BCL2L13, BCL2L2, BCL2L2-PABPN1, BCL3, BCL6, BCL6B,
BCL7A, BCL7B, BCL7C, BCL9, BCL9L, BCLAF1, BCO1, BCO2, BCOR, BCORL1, BCR, BCRP2, BCRP4, BCRP7, BCRP8, BCS1L, BCYRN1, BDH1, BDH2, BDKRB1, BDKRB2, BDNF, BDNF-AS, BDP1, BEAN1,
BEAN1-AS1, BECN1, BEND3, BEND6, BEND7, BEST1, BEST3, BET1, BET1L, BEX3, BEX4, BFAR, BFSP1, BFSP2-AS1, BHLHA15, BHLHE40, BHLHE40-AS1, BHMT2, BICD1, BICD1-AS1, BICD2, BICDL1, BICDL2, BICRA, BICRA-AS2,
BICRAL, BID, BIK, BIN1, BIN3, BIRC2, BIRC3, BIRC5, BIRC6, BIRC7, BISPR, BIVM, BKGD, BLACAT1, BLCAP, BLM, BLMH, BLOC1S1, BLOC1S3, BLOC1S5, BLOC1S5-TXNDC5, BLOC1S6, BLTP1, BLTP2, BLTP3A,
BLTP3B, BLTP3B-DT, BLVRA, BLVRB, BLZF1, BMAL1, BMAL2, BMF, BMI1, BMP1, BMP2, BMP2K, BMP2K-DT, BMP4, BMP6, BMP7, BMP8A, BMP8B, BMPER, BMPR1A, BMPR1B, BMPR2, BMS1, BMS1P1, BMS1P4,
BMS1P4-AGAP5, BNIP1, BNIP2, BNIP3L, BNIPL, BOC, BOD1, BOD1L1, BOK, BOLA1, BOLA3, BOLA3-DT, BOP1, BORA, BORCS5, BORCS7, BORCS8, BPGM, BPHL, BPIFB1, BPIFB4, BPNT1, BPNT2, BPTF, BRAF,
BRAP, BRAT1, BRCA1, BRCA2, BRCC3, BRD1, BRD10, BRD2, BRD3, BRD3OS, BRD4, BRD7, BRD7P5, BRD8, BRD9, BRD9P1, BRF1, BRF2, BRI3, BRI3BP, BRICD5, BRIP1, BRIX1, BRIX1P1, BRK1,
BRME1, BRMS1, BRMS1L, BROX, BRPF1, BRPF3, BRSK1, BRSK2, BRWD1, BRWD1P3, BRWD3, BSCL2, BSDC1, BSG, BSN-DT, BSND, BST2, BTAF1, BTBD1, BTBD10, BTBD16, BTBD18, BTBD19, BTBD2, BTBD3,
BTBD7, BTBD9, BTC, BTD, BTF3, BTF3L4, BTG1, BTG2, BTG2-DT, BTG3, BTG3-AS1, BTK, BTN2A1, BTN2A2, BTN2A3P, BTN3A1, BTN3A3, BTNL12P, BTNL9, BTRC, BUB1, BUB1B, BUB3, BUD13, BUD13-DT,
BUD23, BUD31, BX284668.6, BX322234.2, BX323046.1, BX539320.1, BYSL, BZW1, BZW1-AS1, BZW2, C10orf143, C10orf53, C10orf71, C10orf88, C10orf88B, C10orf90, C10orf95, C10orf95-AS1, C11orf21, C11orf24, C11orf52, C11orf58, C11orf65, C11orf68, C11orf71,
C11orf86, C11orf91, C11orf96, C11orf97, C11orf98, C12orf42, C12orf43, C12orf56, C12orf57, C12orf60, C12orf75, C12orf76, C13orf46, C14orf119, C14orf39, C14orf93, C15orf40, C15orf61, C16orf46, C16orf82, C16orf86, C16orf89, C16orf95, C16orf95-DT, C17orf100,
C17orf113, C17orf58, C17orf67, C17orf75, C18orf32, C18orf54, C19orf12, C19orf25, C19orf33, C19orf38, C19orf44, C19orf47, C19orf48P, C19orf53, C19orf67, C19orf73, C19orf81, C19orf84, C1D, C1GALT1, C1GALT1C1, C1GALT1C1L, C1orf105, C1orf116, C1orf122,
C1orf159, C1orf167, C1orf174, C1orf198, C1orf21, C1orf21-DT, C1orf210, C1orf216, C1orf220, C1orf226, C1orf35, C1orf50, C1orf52, C1orf53, C1orf56, C1orf74, C1QBP, C1QL1, C1QL3, C1QL4, C1QTNF1, C1QTNF12, C1QTNF5, C1QTNF6, C1QTNF9B,
C1R, C1RL, C1RL-AS1, C1S, C2, C20orf144, C20orf203, C20orf204, C20orf96, C21orf58, C21orf91, C22orf23, C22orf39, C22orf46P, C2CD2, C2CD2L, C2CD3, C2CD4A, C2CD5, C2orf42, C2orf68, C2orf69, C2orf72, C2orf76, C2orf80,
C2orf92, C3, C3orf18, C3orf38, C3orf49, C3orf52, C3orf80, C3orf85, C3orf86P, C4BPA, C4BPB, C4orf33, C4orf36, C4orf46, C4orf51, C5, C5AR1, C5orf15, C5orf22, C5orf24, C5orf34, C5orf47, C5orf63, C6orf120, C6orf132,
C6orf136, C6orf47, C6orf52, C6orf62, C6orf89, C7orf25, C7orf57, C8B, C8G, C8orf33, C8orf44, C8orf58, C8orf76, C8orf82, C8orf88, C9, C9orf163, C9orf40, C9orf43, C9orf50, C9orf72, C9orf78, C9orf85, CA1, CA10,
CA11, CA12, CA13, CA14, CA15P1, CA2, CA4, CA5A, CA5B, CA5BP1, CA6, CA7, CA8, CA9, CAAP1, CAB39, CAB39L, CABCOCO1, CABIN1, CABLES1, CABLES2, CABP1, CABP1-DT, CABYR, CACFD1,
CACHD1, CACNA1A, CACNA1D, CACNA1G, CACNA1G-AS1, CACNA1H, CACNA2D4, CACNB1, CACNB3, CACNB4, CACNG2, CACNG7, CACTIN, CACTIN-AS1, CACUL1, CACYBP, CAD, CADM1, CADM2, CADM4, CADPS, CADPS2, CAGE1, CALB1, CALB2,
CALCA, CALCB, CALCOCO1, CALCOCO2, CALCRL, CALD1, CALHM3, CALM1, CALM2, CALM3, CALML4, CALN1, CALR, CALR3, CALU, CAMK1, CAMK1D, CAMK2A, CAMK2B, CAMK2D, CAMK2G, CAMK2N1, CAMK2N2, CAMKK1, CAMKK2,
CAMKMT, CAMKV, CAMLG, CAMSAP1, CAMSAP2, CAMSAP3, CAMTA1, CAMTA2, CAND1, CAND2, CANT1, CANX, CAP1, CAP1P2, CAP2, CAPG, CAPN1, CAPN1-AS1, CAPN10, CAPN10-DT, CAPN12, CAPN14, CAPN15, CAPN2, CAPN3,
CAPN5, CAPN7, CAPN8, CAPN9-AS1, CAPNS1, CAPRIN1, CAPRIN2, CAPS, CAPS2, CAPZA1, CAPZA2, CAPZB, CARD10, CARD14, CARD19, CARD8, CARD8-AS1, CARD9, CARF, CARHSP1, CARHSP1-DT, CARM1, CARMIL1, CARMIL2, CARMIL2P1,
CARMIL3, CARNMT1, CARS1, CARS2, CASC11, CASC2, CASC3, CASC8, CASD1, CASK, CASKIN2, CASP10, CASP2, CASP3, CASP4, CASP6, CASP7, CASP8, CASP8AP2, CASP9, CASS4, CAST, CASTOR1, CASTOR2, CASTOR3P,
CASZ1, CAT, CATIP, CATIP-AS1, CATIP-AS2, CATSPER1, CATSPER2P1, CATSPER4, CATSPERD, CATSPERG, CATSPERQ, CATSPERZ, CAV1, CAV2, CAV2-DT, CAVIN2, CBARP, CBFA2T2, CBFA2T3, CBFB, CBL, CBLB, CBLC, CBLL1, CBLL1-AS1,
CBLN1, CBLN2, CBLN3, CBR1, CBR3-AS1, CBR4, CBX1, CBX2, CBX3, CBX3P2, CBX4, CBX5, CBX6, CBX7, CBX8, CBY1, CC2D1A, CC2D1B, CC2D2A, CC2D2B, CCAR1, CCAR2, CCBE1, CCDC102A, CCDC102B,
CCDC106, CCDC107, CCDC110, CCDC112, CCDC116, CCDC117, CCDC12, CCDC121, CCDC122, CCDC124, CCDC125, CCDC126, CCDC127, CCDC13, CCDC13-AS1, CCDC134, CCDC136, CCDC137, CCDC137P1, CCDC138, CCDC14, CCDC141, CCDC142, CCDC144A, CCDC144CP,
CCDC144NL, CCDC146, CCDC148, CCDC149, CCDC15, CCDC150, CCDC152, CCDC154, CCDC157, CCDC159, CCDC162P, CCDC163, CCDC167, CCDC171, CCDC174, CCDC175, CCDC177, CCDC178, CCDC18, CCDC180, CCDC181, CCDC183, CCDC183-AS1, CCDC184, CCDC186,
CCDC187, CCDC192, CCDC194, CCDC196, CCDC22, CCDC24, CCDC25, CCDC27, CCDC28A, CCDC28A-AS1, CCDC28B, CCDC3, CCDC30, CCDC32, CCDC33, CCDC34, CCDC38, CCDC39-AS1, CCDC40, CCDC42, CCDC43, CCDC47, CCDC50, CCDC51, CCDC57,
CCDC59, CCDC6, CCDC60, CCDC61, CCDC66, CCDC68, CCDC69, CCDC7, CCDC71, CCDC71L, CCDC77, CCDC78, CCDC8, CCDC80, CCDC81, CCDC82, CCDC83, CCDC85A, CCDC85B, CCDC85C, CCDC86, CCDC86P2, CCDC87, CCDC88A, CCDC88B,
CCDC88C, CCDC89, CCDC9, CCDC90B, CCDC91, CCDC92B, CCDC93, CCDC97, CCDC9B, CCER1, CCHCR1, CCKBR, CCL15, CCL16, CCL20, CCL24, CCL27, CCL3-AS1, CCL4L2, CCM2, CCM2L, CCN1, CCN2, CCN5, CCN6,
CCNA1, CCNA2, CCNB1, CCNB1IP1, CCNB2, CCNB3, CCNC, CCND1, CCND2, CCND3, CCNDBP1, CCNE1, CCNE2, CCNF, CCNG1, CCNG1P1, CCNG2, CCNG2P1, CCNH, CCNI, CCNJ, CCNJL, CCNK, CCNL1, CCNL2,
CCNO, CCNO-DT, CCNP, CCNQ, CCNT1, CCNT2, CCNY, CCNYL1, CCP110, CCPG1, CCR1, CCR10, CCR4, CCR5AS, CCR7, CCRL2, CCS, CCSAP, CCSER2, CCT2, CCT3, CCT4, CCT5, CCT6A, CCT6B,
CCT6P1, CCT6P2, CCT6P3, CCT7, CCT8, CCZ1, CCZ1B, CCZ1P1, CD101-AS1, CD151, CD163, CD163L1, CD164, CD164L2, CD19, CD22, CD226, CD24, CD247, CD27-AS1, CD274, CD276, CD28, CD2AP, CD2BP2,
CD300LG, CD302, CD320, CD33, CD36, CD37, CD3D, CD40, CD46, CD46P1, CD47, CD52, CD53, CD55, CD58, CD59, CD63, CD63-AS1, CD68, CD70, CD72, CD74, CD80, CD81, CD81-AS1,
CD82, CD83, CD83P1, CD8A, CD9, CD99, CD99P1, CDADC1, CDAN1, CDC123, CDC14A, CDC14B, CDC16, CDC20, CDC20-DT, CDC20B, CDC23, CDC25A, CDC25B, CDC25C, CDC26, CDC27, CDC34, CDC37, CDC37L1,
CDC37L1-DT, CDC40, CDC42, CDC42BPA, CDC42BPG, CDC42EP1, CDC42EP2, CDC42EP3, CDC42EP4, CDC42SE1, CDC42SE2, CDC45, CDC50A, CDC5L, CDC6, CDC7, CDC73, CDCA2, CDCA3, CDCA4, CDCA4P1, CDCA4P3, CDCA5, CDCA7, CDCA7L,
CDCA8, CDCP1, CDCP2, CDH1, CDH10, CDH13-AS2, CDH15, CDH17, CDH2, CDH22, CDH23, CDH23-AS1, CDH24, CDH26, CDH3, CDH6, CDHR1, CDHR2, CDHR3, CDHR4, CDIN1, CDIP1, CDIPT, CDIPTOSP, CDK1,
CDK10, CDK11A, CDK11B, CDK12, CDK13, CDK14, CDK15, CDK16, CDK17, CDK18, CDK19, CDK2, CDK20, CDK2AP1, CDK2AP2, CDK3, CDK4, CDK5, CDK5R1, CDK5R2, CDK5RAP1, CDK5RAP2, CDK5RAP3, CDK6, CDK6-AS1,
CDK7, CDK8, CDK9, CDKAL1, CDKL1, CDKL3, CDKL4, CDKL5, CDKN1A, CDKN1B, CDKN1C, CDKN2A, CDKN2AIP, CDKN2B, CDKN2C, CDKN2D, CDKN3, CDNF, CDON, CDPF1, CDR2, CDR2-DT, CDR2L, CDRT15P3, CDS1,
CDS2, CDT1, CDV3, CDYL, CDYL-AS1, CDYL2, CEACAM1, CEACAM16-AS1, CEACAM19, CEACAM7, CEBPA, CEBPA-DT, CEBPB, CEBPB-AS1, CEBPD, CEBPE, CEBPG, CEBPZ, CEBPZOS, CECR2, CELF1, CELF2, CELF3, CELF4, CELF5,
CELF6, CELP, CELSR1, CELSR2, CELSR3, CEMIP, CEMIP2, CEMP1, CENATAC, CEND1, CENPA, CENPB, CENPBD1P, CENPC, CENPE, CENPF, CENPH, CENPI, CENPK, CENPL, CENPM, CENPN, CENPO, CENPP, CENPQ,
CENPS, CENPS-CORT, CENPT, CENPU, CENPV, CENPW, CENPX, CEP104, CEP112, CEP120, CEP128, CEP131, CEP135, CEP15, CEP152, CEP162, CEP164, CEP170, CEP170B, CEP19, CEP192, CEP20, CEP250, CEP290, CEP295,
CEP350, CEP41, CEP43, CEP44, CEP57, CEP57L1, CEP63, CEP68, CEP70, CEP72, CEP76, CEP78, CEP83, CEP83-DT, CEP85, CEP85L, CEP89, CEP95, CEP97, CEPT1, CERCAM, CERK, CERKL, CERS1, CERS2,
CERS4, CERS5, CERS6, CERT1, CES2, CES3, CES4A, CES5A, CETN1, CETN2, CETN3, CETN3-AS1, CFAP119, CFAP126, CFAP144, CFAP157, CFAP161, CFAP184, CFAP20, CFAP206, CFAP20DC, CFAP20DC-AS1, CFAP210, CFAP221, CFAP251,
CFAP263, CFAP276, CFAP298, CFAP298-TCP10L, CFAP299, CFAP36, CFAP410, CFAP418, CFAP418-AS1, CFAP43, CFAP44, CFAP45, CFAP46, CFAP52, CFAP53, CFAP54, CFAP57, CFAP58, CFAP58-DT, CFAP61, CFAP65, CFAP68, CFAP69, CFAP70, CFAP73,
CFAP74, CFAP77, CFAP90, CFAP95, CFAP95-DT, CFAP96, CFAP97, CFAP99, CFB, CFDP1, CFL1, CFL1P1, CFL2, CFLAR, CFLAR-AS1, CFP, CGB1, CGB2, CGB7, CGGBP1, CGN, CGNL1, CGREF1, CGRRF1, CH25H,
CHAC1, CHAC2, CHADL, CHAF1A, CHAF1B, CHAMP1, CHAT, CHCHD1, CHCHD10, CHCHD2, CHCHD2P1, CHCHD3, CHCHD4, CHCHD5, CHCHD6, CHCHD7, CHCT1, CHD1, CHD1L, CHD2, CHD3, CHD4, CHD6, CHD7, CHD8,
CHD9, CHDH, CHEK1, CHEK2, CHEK2P2, CHERP, CHFR, CHGB, CHI3L2, CHIAP1, CHIC1, CHIC2, CHID1, CHILL1, CHIT1, CHKA, CHKB, CHKB-CPT1B, CHKB-DT, CHLSN, CHML, CHMP1A, CHMP1B, CHMP2A, CHMP2B,
CHMP3, CHMP3-AS1, CHMP4A, CHMP4B, CHMP5, CHMP6, CHMP7, CHN1, CHN2, CHODL, CHORDC1, CHP1, CHPF, CHPF2, CHPT1, CHRAC1, CHRD, CHRM1-AS1, CHRM3-AS1, CHRNA2, CHRNA7, CHRNA9, CHRNB1, CHRNB4, CHRNE,
CHROMR, CHST10, CHST11, CHST12, CHST14, CHST15, CHST2, CHST3, CHST6, CHST7, CHST8, CHSY1, CHTF18, CHTF8, CHTOP, CHUK, CHURC1, CHURC1-FNTB, CIAO1, CIAO2A, CIAO2B, CIAO3, CIAPIN1, CIB1, CIB2,
CIB4, CIBAR1, CIBAR1-DT, CIBAR2, CIC, CIDEB, CIDEC, CIDECP1, CIITA, CILK1, CILP, CIMAP1B, CIMAP1C, CIMAP1D, CIMAP3, CIMIP2B, CIMIP2C, CIMIP5, CIMIP6, CINP, CIP2A, CIPC, CIRBP, CIRBP-AS1, CIROP,
CIRSR, CISD1, CISD2, CISD3, CISH, CISTR, CIT, CITED1, CITED2, CITED4, CIZ1, CKAP2, CKAP2-DT, CKAP2L, CKAP4, CKAP5, CKB, CKLF, CKLF-CMTM1, CKMT2, CKMT2-AS1, CKS1B, CLASP1, CLASP2, CLASRP,
CLBA1, CLCC1, CLCF1, CLCN2, CLCN3, CLCN3P1, CLCN4, CLCN5, CLCN6, CLCN7, CLCNKA, CLCNKB, CLDN1, CLDN10-AS1, CLDN11, CLDN14-AS1, CLDN15, CLDN16, CLDN19, CLDN2, CLDN20, CLDN23, CLDN4, CLDN5, CLDN6,
CLDN7, CLDND1, CLDND1-AS1, CLDND2, CLEC12B, CLEC16A, CLEC20A, CLEC2D, CLEC4GP1, CLEC4OP, CLGN, CLHC1, CLIC1, CLIC3, CLIC4, CLINT1, CLIP1, CLIP2, CLIP4, CLK1, CLK2, CLK3, CLK4, CLMB, CLMP,
CLN3, CLN5, CLN6, CLN8, CLN8-AS1, CLNS1A, CLOCK, CLP1, CLPB, CLPP, CLPS, CLPTM1, CLPTM1L, CLPX, CLRN1, CLSPN, CLSTN1, CLSTN3, CLTA, CLTB, CLTC, CLTCL1, CLU, CLUH, CLUHP3,
CLUL1, CLVS1, CLYBL, CMAHP, CMARR, CMAS, CMBL, CMC1, CMC2, CMC4, CMIP, CMPK1, CMPK1P2, CMPK2, CMTM3, CMTM4, CMTM5, CMTM6, CMTM8, CMTR1, CMTR2, CNBD2, CNBP, CNDP1, CNDP2,
CNEP1R1, CNGA1, CNGB1, CNIH1, CNIH2, CNIH3, CNKSR1, CNKSR3, CNMD, CNN1, CNN2, CNN3, CNNM2, CNNM3, CNNM4, CNOT1, CNOT10, CNOT11, CNOT12, CNOT2, CNOT3, CNOT4, CNOT6, CNOT6L, CNOT7,
CNOT8, CNOT9, CNP, CNPPD1, CNPY1, CNPY2, CNPY4, CNR1, CNRIP1, CNST, CNTD1, CNTN2, CNTN3, CNTN5, CNTNAP1, CNTNAP2, CNTNAP4, CNTNAP5, CNTNAP5-DT, CNTRL, CNTROB, COA1, COA3, COA4, COA5,
COA6, COA6-AS1, COA7, COA8, COASY, COBL, COBLL1, COCH, COCH-AS1, COG1, COG2, COG3, COG4, COG5, COG6, COG7, COG8, COIL, COL13A1, COL14A1, COL15A1, COL16A1, COL18A1-AS2, COL19A1, COL1A1,
COL1A2, COL20A1, COL21A1, COL22A1, COL23A1, COL26A1, COL27A1, COL2A1, COL4A2, COL4A3, COL4A5, COL4A6, COL5A1, COL5A2, COL6A1, COL6A4P1, COL6A5, COL7A1, COL8A2, COL9A2, COL9A3, COLEC11, COLEC12, COLGALT1, COLGALT2,
COMMD1, COMMD10, COMMD2, COMMD3, COMMD3-BMI1, COMMD4, COMMD5, COMMD6, COMMD6P1, COMMD7, COMMD8, COMMD9, COMP, COMT, COMTD1, COP1, COPA, COPB1, COPB2, COPB2-DT, COPE, COPG2, COPRS, COPS2, COPS3,
COPS4, COPS5, COPS6, COPS7A, COPS7B, COPS8, COPS8-DT, COPS9, COPZ1, COPZ2, COQ10A, COQ10B, COQ3, COQ4, COQ5, COQ6, COQ7, COQ7-DT, COQ8A, COQ8B, COQ9, CORIN, CORO1A, CORO1B, CORO1C,
CORO2A, CORO2B, CORO6, CORO7, CORO7-PAM16, COSMOC, COTL1, COX10, COX10-DT, COX11, COX14, COX15, COX16, COX17, COX18, COX19, COX20, COX4I1, COX5A, COX5B, COX6A1, COX6B1, COX6B1P6, COX6B1P7, COX6B2,
COX6C, COX6CP5, COX6CP7, COX7A2, COX7A2L, COX7B, COX7C, COX7CP4, COX8A, COXFA4L2, COXFA4L3, CP, CPA3, CPA5, CPA6, CPAMD8, CPAP, CPB2, CPB2-AS1, CPD, CPE, CPEB1, CPEB1-AS1, CPEB2, CPEB2-DT,
CPEB3, CPEB4, CPED1, CPLANE2, CPLX2, CPN2, CPNE1, CPNE2, CPNE3, CPNE4, CPNE5, CPNE6, CPNE7, CPNE8, CPOX, CPPED1, CPQ, CPS1, CPSF1, CPSF1P2, CPSF2, CPSF3, CPSF4, CPSF4L, CPSF6,
CPSF7, CPT1A, CPT1B, CPT1C, CPT2, CPTP, CPVL, CPZ, CR1, CR1L, CR2, CR559946.1, CRABP2, CRACD, CRACR2A, CRACR2B, CRADD, CRAMP1, CRAT, CRAT37, CRB1, CRB2, CRB3, CRBN, CRCP,
CREB1, CREB3, CREB3L1, CREB3L2, CREB3L3, CREB3L4, CREB5, CREBBP, CREBL2, CREBRF, CREBZF, CREG1, CREG2, CRELD1, CRELD2, CREM, CRHR1, CRHR2, CRIM1, CRIM1-DT, CRIP1, CRIP2, CRIP3, CRIPT, CRISP2,
CRISP3, CRISPLD2, CRK, CRKL, CRLF1, CRLF3, CRLS1, CRNKL1, CROCC, CROCCP2, CROCCP3, CROT, CRPPA, CRTAM, CRTAP, CRTC1, CRTC2, CRTC3, CRTC3-AS1, CRY1, CRYAB, CRYBA2, CRYBB1, CRYBB2P1, CRYBG1,
CRYBG2, CRYBG3, CRYGA, CRYGC, CRYGD, CRYGEP, CRYGN, CRYGS, CRYL1, CRYM, CRYZ, CRYZL1, CRYZL2P, CRYZL2P-SEC16B, CS, CSAD, CSAG1, CSAG4, CSDC2, CSDE1, CSE1L, CSE1L-DT, CSF1, CSF2, CSF3,
CSF3R, CSGALNACT1, CSGALNACT2, CSGALNACT2-DT, CSH2, CSHL1, CSK, CSKMT, CSMD1, CSMD3, CSNK1A1, CSNK1D, CSNK1E, CSNK1G1, CSNK1G2, CSNK1G3, CSNK2A1, CSNK2A2, CSNK2B, CSPG4, CSPG5, CSPP1, CSRNP1, CSRNP2, CSRNP3,
CSRP1, CSRP1-AS1, CSRP2, CST11, CST12P, CST13P, CST5, CST9, CSTB, CSTBP1, CSTF1, CSTF2, CSTF2T, CSTF3, CSTF3-DT, CSTP2, CSTPP1, CT45A1, CT45A10, CT55, CT62, CT75, CTAGE14P, CTB-1I21.1, CTB-30L5.1,
CTBP1, CTBP1-DT, CTBP2, CTBS, CTC1, CTCF, CTCFL, CTDNEP1, CTDP1, CTDSP1, CTDSP2, CTDSPL, CTDSPL2, CTF1, CTH, CTHRC1, CTIF, CTNNA1, CTNNA1-AS1, CTNNA2, CTNNAL1, CTNNB1, CTNNBIP1, CTNNBL1, CTNND1,
CTNND2, CTNS, CTPS1, CTPS2, CTR9, CTRB1, CTRL, CTSA, CTSB, CTSC, CTSD, CTSF, CTSH, CTSL, CTSS, CTSV, CTSZ, CTTN, CTTNBP2, CTTNBP2NL, CTU1, CTU2, CTXN1, CTXN2, CTXND1,
CUBNP3, CUEDC1, CUEDC2, CUL1, CUL2, CUL3, CUL4A, CUL4B, CUL5, CUL7, CUL9, CUTA, CUTALP, CUTC, CUX1, CWC15, CWC22, CWC25, CWC27, CWF19L1, CWF19L2, CX3CL1, CXADR, CXCL1, CXCL11,
CXCL12, CXCL16, CXCL2, CXCL3, CXCL8, CXCR4, CXorf38, CXXC1, CXXC4, CXXC4-AS1, CXXC5, CXXC5-AS1, CYB561, CYB561A3, CYB561D1, CYB561D2, CYB5A, CYB5B, CYB5D1, CYB5D2, CYB5R1, CYB5R3, CYB5R4, CYB5R5, CYBA,
CYBC1, CYBRD1, CYC1, CYCS, CYCTP, CYFIP1, CYFIP2, CYGB, CYLD, CYLD-AS2, CYP11A1, CYP19A1, CYP1A1, CYP1B1, CYP1B1-AS1, CYP20A1, CYP21A1P, CYP24A1, CYP26A1, CYP27A1, CYP27B1, CYP27C1, CYP2AB1P, CYP2C23P, CYP2D6,
CYP2E1, CYP2J2, CYP2R1, CYP2S1, CYP2W1, CYP39A1, CYP3A5, CYP46A1, CYP4A11, CYP4B1, CYP4F11, CYP4F2, CYP4F3, CYP4V2, CYP51A1, CYP51A1-AS1, CYP8B1, CYREN, CYRIA, CYRIB, CYS1, CYSTM1, CYTH1, CYTH2, CYTH3,
CYTH4, CYTOR, CZIB, CZIB-DT, D2HGDH, DAAM1, DAAM2, DAB1, DAB2, DAB2IP, DACH1, DACT1, DACT3-AS1, DAD1, DAG1, DAGLA, DAGLB, DALRD3, DANCR, DAND5, DAO, DAP, DAP-DT, DAP3, DAPK1,
DAPK2, DAPK3, DARS1, DARS1-AS1, DARS2, DAW1, DAXX, DAZAP1, DAZAP2, DBF4, DBF4B, DBI, DBIL5P, DBN1, DBNDD1, DBNDD2, DBNL, DBP, DBR1, DBT, DCAF1, DCAF10, DCAF11, DCAF12, DCAF13,
DCAF15, DCAF16, DCAF17, DCAF4, DCAF5, DCAF6, DCAF7, DCAF8, DCAF8-DT, DCAKD, DCBLD1, DCBLD2, DCC, DCDC1, DCDC2, DCHS2, DCK, DCLK1, DCLRE1A, DCLRE1B, DCLRE1C, DCP1A, DCP1B, DCP2, DCPH1,
DCST2, DCTD, DCTN1, DCTN1-AS1, DCTN2, DCTN3, DCTN4, DCTN5, DCTN6, DCTN6-DT, DCTPP1, DCUN1D1, DCUN1D2, DCUN1D3, DCUN1D4, DCUN1D5, DCXR, DCXR-DT, DDA1, DDAH2, DDB1, DDB2, DDC, DDHD1, DDHD1-DT,
DDHD2, DDI2, DDIAS, DDIT3, DDIT4, DDIT4-AS1, DDN, DDN-AS1, DDO, DDOST, DDR1, DDR2, DDRGK1, DDX1, DDX10, DDX11, DDX11-AS1, DDX11L10, DDX11L17, DDX11L2, DDX11L5, DDX17, DDX18, DDX19A, DDX19A-DT,
DDX19B, DDX20, DDX21, DDX23, DDX24, DDX25, DDX27, DDX28, DDX31, DDX39A, DDX39B, DDX39B-AS1, DDX3P2, DDX3X, DDX3Y, DDX41, DDX42, DDX46, DDX47, DDX49, DDX5, DDX50, DDX51, DDX52, DDX54,
DDX55, DDX56, DDX59, DDX6, DDX60, DDX60L, DEAF1, DECR1, DECR2, DEDD, DEDD2, DEF6, DEF8, DEFB109F, DEFB121, DEFB122, DEFB123, DEFB127, DEFB129, DEFB133, DEGS1, DEK, DELE1, DELEC1, DEMA1,
DENND10, DENND11, DENND1A, DENND1B, DENND1C, DENND2A, DENND2B, DENND2C, DENND3, DENND3-AS1, DENND4A, DENND4B, DENND4C, DENND5A, DENND5B, DENND5B-AS1, DENND6A-DT, DENND6B, DENR, DEPDC1B, DEPDC4, DEPDC5, DEPDC7, DEPP1, DEPTOR,
DERA, DERL1, DERL2, DESI1, DESI2, DET1, DEUP1, DEXI, DFFA, DFFB, DGAT1, DGAT2, DGAT2-DT, DGAT2L7P, DGCR2, DGCR6L, DGCR8, DGKA, DGKD, DGKE, DGKG, DGKI, DGKQ, DGKZ, DGLUCY,
DGUOK, DGUOK-AS1, DHCR24, DHCR7, DHDDS, DHFR, DHFR2, DHH-AS1, DHODH, DHPS, DHRS1, DHRS11, DHRS12, DHRS13, DHRS2, DHRS3, DHRS4, DHRS4-AS1, DHRS4L1, DHRS4L2, DHRS7, DHRS7B, DHRS9, DHTKD1, DHX15,
DHX16, DHX29, DHX30, DHX33, DHX34, DHX35, DHX36, DHX37, DHX38, DHX40, DHX57, DHX58, DHX8, DHX9, DIABLO, DIAPH1, DIAPH1-AS1, DIAPH3, DICER1, DICER1-AS1, DIDO1, DIMT1, DIO1, DIP2A, DIP2B,
DIP2C, DIPK1A, DIPK2A, DIRAS1, DIRC3, DIS3L, DIS3L-AS1, DIS3L2, DISC1, DISC1-IT1, DISP1, DISP2, DISP3, DIXDC1, DKC1, DKK1, DKKL1, DLAT, DLC1, DLD, DLEC1, DLEC1P1, DLEU2, DLG1, DLG1-AS1,
DLG2, DLG3, DLG4, DLG5, DLGAP1, DLGAP1-AS6, DLGAP2, DLGAP4, DLGAP4-AS1, DLGAP5, DLK1, DLK2, DLL1, DLL3, DLL4, DLST, DLX1, DLX2, DLX2-DT, DLX3, DLX4, DLX6, DMAC2, DMAC2L, DMAP1,
DMBX1, DMC1, DMD, DMGDH, DMKN, DMPK, DMRTB1, DMRTC2, DMTF1, DMTF1-AS1, DMTN, DMWD, DMXL1, DMXL2, DNA2, DNAAF1, DNAAF10, DNAAF11, DNAAF19, DNAAF2, DNAAF3, DNAAF3-AS1, DNAAF4, DNAAF4-CCPG1, DNAAF5,
DNAAF6, DNAAF9, DNAH1, DNAH10, DNAH12, DNAH14, DNAH17, DNAH2, DNAH3, DNAH6, DNAH7, DNAH8, DNAH9, DNAI1, DNAI4, DNAI7, DNAJA1, DNAJA2, DNAJA2-DT, DNAJA3, DNAJB1, DNAJB11, DNAJB12, DNAJB13, DNAJB14,
DNAJB2, DNAJB4, DNAJB5, DNAJB5-DT, DNAJB6, DNAJB9, DNAJC1, DNAJC10, DNAJC11, DNAJC12, DNAJC13, DNAJC14, DNAJC16, DNAJC17, DNAJC18, DNAJC19, DNAJC2, DNAJC21, DNAJC22, DNAJC24, DNAJC25, DNAJC25-GNG10, DNAJC27, DNAJC27-AS1, DNAJC28,
DNAJC3, DNAJC3-DT, DNAJC30, DNAJC4, DNAJC5, DNAJC6, DNAJC7, DNAJC8, DNAJC9-AS1, DNAL1, DNAL4, DNALI1, DNASE1, DNASE1L1, DNASE1L2, DNASE2, DNER, DNHD1, DNLZ, DNM1, DNM1L, DNM2, DNM3, DNMBP, DNMBP-AS1,
DNMT1, DNMT3A, DNMT3B, DNPEP, DNPEP-AS1, DNPH1, DNTTIP1, DNTTIP2, DOC2A, DOCK1, DOCK11, DOCK2, DOCK4, DOCK5, DOCK6, DOCK7, DOCK7-DT, DOCK8, DOCK9, DOHH, DOK1, DOK3, DOK4, DOK6, DOK7,
DOLK, DOLPP1, DONSON, DOP1A, DOP1B, DOT1L, DPAGT1, DPCD, DPEP1, DPEP2, DPEP2NB, DPF1, DPF2, DPF3, DPH1, DPH2, DPH3, DPH3P2, DPH5, DPH5-DT, DPH6, DPH6-DT, DPH7, DPM1, DPM2,
DPM3, DPP10, DPP10-AS1, DPP3, DPP4, DPP6, DPP7, DPP8, DPP9, DPP9-AS1, DPY19L1, DPY19L2P2, DPY19L2P3, DPY19L3, DPY19L3-DT, DPY19L4, DPY30, DPYD, DPYSL2, DPYSL3, DPYSL5, DQX1, DR1, DRAM1, DRAM2,
DRAP1, DRC10, DRC12, DRC2, DRC3, DRC4, DRC5, DRC7, DRC8, DRC9, DRD3, DRG1, DRG2, DROSHA, DSC2, DSCAML1, DSCC1, DSCR9, DSE, DSEL, DSEL-AS1, DSG1-AS1, DSG2, DSN1, DSP,
DSP-AS1, DST, DSTN, DSTYK, DTD1, DTD2, DTL, DTNA, DTNB, DTNBP1, DTWD1, DTWD2, DTX1, DTX4, DTYMK, DUBR, DUS1L, DUS2, DUS3L, DUS4L, DUSP1, DUSP10, DUSP11, DUSP12, DUSP13B,
DUSP14, DUSP16, DUSP18, DUSP19, DUSP22, DUSP23, DUSP28, DUSP3, DUSP4, DUSP5, DUSP6, DUSP7, DUSP9, DUT, DUT-AS1, DUTP6, DUX4L17, DUX4L18, DUXA, DUXAP1, DVL1, DVL2, DVL3, DXO, DYDC1,
DYM, DYNC1H1, DYNC1I1, DYNC1I2, DYNC1LI1, DYNC1LI2, DYNC1LI2-DT, DYNC2H1, DYNC2I1, DYNC2I2, DYNC2LI1, DYNLL1, DYNLL2, DYNLL2-DT, DYNLRB1, DYNLRB2, DYNLT1, DYNLT2, DYNLT2B, DYNLT3, DYNLT4, DYRK1A, DYRK2, DYRK3, DYRK3-AS1,
DYRK4, DYSF, DZANK1, DZIP1, DZIP1L, DZIP3, E2F1, E2F2, E2F3, E2F4, E2F5, E2F6, E2F7, E2F8, E4F1, EAF1, EAF2, EAPP, EARS2, EBAG9, EBAG9P1, EBF1, EBF4, EBI3, EBNA1BP2,
EBP, EBPL, ECD, ECE1, ECE2, ECEL1, ECH1, ECHDC1, ECHDC2, ECHDC3, ECI1, ECI2, ECI2-DT, ECM1, ECPAS, ECSIT, ECT2, EDA, EDA2R, EDAR, EDARADD, EDC3, EDC4, EDDM13, EDEM1,
EDEM2, EDEM3, EDF1, EDN1, EDN2, EDRF1, EDRF1-DT, EEA1, EEF1A1, EEF1A1P23, EEF1A1P45, EEF1A2, EEF1AKMT2, EEF1AKMT3, EEF1B2, EEF1B2P5, EEF1D, EEF1E1, EEF1G, EEF1GP7, EEF2, EEF2K, EEF2KMT, EEFSEC, EEIG1,
EEIG2, EEPD1, EFCAB10, EFCAB11, EFCAB12, EFCAB13, EFCAB14, EFCAB14-AS1, EFCAB5, EFCAB6, EFCAB6-DT, EFCAB7, EFEMP2, EFHB, EFHC1, EFHD1, EFHD2, EFL1, EFNA1, EFNA2, EFNA3, EFNA4, EFNA4-EFNA3, EFNA5, EFNB1,
EFNB2, EFR3A, EFR3B, EFTUD2, EGF, EGFL7, EGFL8, EGFLAM, EGFR-AS1, EGLN1, EGLN2, EGLN3, EGR3, EGR4, EHBP1, EHBP1-AS1, EHBP1L1, EHD1, EHD2, EHD3, EHD4, EHF, EHHADH, EHMT1, EHMT2,
EI24, EID1, EID2, EID2B, EIF1, EIF1AD, EIF1AX, EIF1B, EIF2A, EIF2AK1, EIF2AK2, EIF2AK3, EIF2AK3-DT, EIF2AK4, EIF2B1, EIF2B2, EIF2B3, EIF2B4, EIF2B5, EIF2D, EIF2S1, EIF2S2, EIF2S3, EIF3B, EIF3D,
EIF3E, EIF3F, EIF3G, EIF3H, EIF3I, EIF3J, EIF3J-DT, EIF3K, EIF3KP1, EIF3L, EIF3M, EIF4A1, EIF4A2, EIF4A3, EIF4B, EIF4BP3, EIF4E, EIF4E2, EIF4E3, EIF4EBP1, EIF4EBP2, EIF4EBP3, EIF4ENIF1, EIF4G1, EIF4G2,
EIF4G3, EIF4H, EIF5, EIF5A, EIF5A2, EIF5B, EIF6, EIPR1, ELAC1, ELAC2, ELANE, ELAPOR1, ELAPOR2, ELAVL1, ELAVL4, ELF1, ELF2, ELF3, ELF4, ELF5, ELFN1-AS1, ELK1, ELK1P1, ELK3, ELK4,
ELL, ELL2, ELL3, ELMO1, ELMO2, ELMO3, ELMOD1, ELMOD2, ELMOD3, ELN, ELN-AS1, ELOA, ELOA-AS1, ELOA2, ELOB, ELOC, ELOF1, ELOVL1, ELOVL2, ELOVL2-AS1, ELOVL3, ELOVL5, ELOVL6, ELOVL7, ELP1,
ELP2, ELP3, ELP4, ELP5, ELP6, EMBP1, EMC1, EMC1-AS1, EMC10, EMC2, EMC3, EMC4, EMC7, EMC8, EMC9, EMD, EME1, EME2, EMG1, EMG1-1, EMID1, EMILIN2, EMILIN3, EML1, EML2,
EML2-AS1, EML3, EML4, EML6, EMP2, EMP3, EMSY-DT, EMX1, EMX2, EMX2OS, EN1, ENAH, ENC1, ENDOD1, ENDOG, ENDOV, ENG, ENGASE, ENHO, ENKD1, ENKUR, ENO1, ENO1-AS1, ENO2, ENO3,
ENOPH1, ENOSF1, ENOX1, ENOX2, ENPEP, ENPP1, ENPP3, ENPP4, ENSA, ENSG00000004866, ENSG00000064489, ENSG00000100101, ENSG00000103832, ENSG00000105793, ENSG00000105889, ENSG00000111671, ENSG00000111780, ENSG00000111850, ENSG00000115239, ENSG00000115934, ENSG00000116957, ENSG00000120341, ENSG00000120709, ENSG00000123009, ENSG00000124224,
ENSG00000124593, ENSG00000125695, ENSG00000126861, ENSG00000130703, ENSG00000132204, ENSG00000132832, ENSG00000133961, ENSG00000137843, ENSG00000139323, ENSG00000140650, ENSG00000141858, ENSG00000141979, ENSG00000142539, ENSG00000144455, ENSG00000144785, ENSG00000145075, ENSG00000145391, ENSG00000145979, ENSG00000148362, ENSG00000149443, ENSG00000149557, ENSG00000150526, ENSG00000152926, ENSG00000154874, ENSG00000156273
